Organism: Macaca mulatta
Source: Gene Ontology annotations
Aspect: biological process
Evidence codes: IEA electronic annotation

Genes annotated directly (1):
- SLC6A9 (solute carrier family 6 member 9): involved in, IEA

Further genes annotated to more specific terms (1):
- SLC7A10 (solute carrier family 7 member 10)

GO term: regulation of synaptic transmission, glycinergic
Any process that modulates the frequency, rate or extent of glycinergic synaptic transmission. Glycinergic synaptic transmission is the process of communication from a neuron to another neuron across a synapse using the neurotransmitter glycine.
Identifier: GO:0060092
Parent terms: is a modulation of chemical synaptic transmission
Regulates: regulates synaptic transmission, glycinergic
Child terms with annotated genes: positive regulation of synaptic transmission, glycinergic (1)
